Compound: AZASETRON
Species: Homo sapiens
Database: Probes & Drugs

Targets (8):
- SLC6A4 (solute carrier family 6 member 4): biochemical pActivity 4.54
- HTR3A (5-hydroxytryptamine receptor 3A): antagonist; biochemical pActivity 8.4
- HTR2A (5-hydroxytryptamine receptor 2A): cellular pActivity 4.58
- HTR3B (5-hydroxytryptamine receptor 3B): antagonist; biochemical pActivity 8.4
- HRH1 (histamine receptor H1): biochemical pActivity 4.82
- KCNH2 (potassium voltage-gated channel subfamily H member 2): biochemical pActivity 5.07
- TDP1 (tyrosyl-DNA phosphodiesterase 1): biochemical pActivity 4.8
- PDE4D (phosphodiesterase 4D): biochemical pActivity 5.39
